Organism: Homo sapiens
Source: DSigDB
Evidence: approved drug, PubChem bioassay activity

Targets (5):
- CYP2C19 (cytochrome P450 family 2 subfamily C member 19)
- CYP1A2 (cytochrome P450 family 1 subfamily A member 2)
- CYP2C9 (cytochrome P450 family 2 subfamily C member 9)
- CYP3A4 (cytochrome P450 family 3 subfamily A member 4)
- CYP2D6 (cytochrome P450 family 2 subfamily D member 6 (gene/pseudogene))

Compound: ciprofloxacin
